Phenotype: larval inner optic anlage
Species: Drosophila melanogaster
Database: FlyBase phenotype annotations (phenotypic class, or the anatomical structure affected)
Description: A ribbon-like layer of neuroepithelial cells (and later of proliferating neuroblasts) in the larval optic lobe that gives rise to the adult inner medulla, lobula and lobula plate neurons. In early larval stages it is composed of neuroepithelial cells that divide symmetrically. In the early second instar it becomes U shaped, with the opening of the U pointing in a dorso-caudal direction. It becomes distinguished from the outer optic anlage during the second half of the first instar period (Meinertzhagen and Hanson, 1993). In the third instar, neuroepithelial cells in the medial region give rise to neuroblasts that divide asymmetrically to generate the adult optic lobe neurons.
Identifier: FBbt:00001951
Synonyms: embryonic/larval inner optic anlage; IOA
Parent terms: is a larval optic anlage

Genes whose perturbation gives this phenotype (7):
- l(3)mbt (lethal (3) malignant brain tumor): l(3)mbt<ts1> (heat sensitive) PMID:8507589; l(3)mbt<ts1> (third instar larval stage) PMID:21857667; l(3)mbt<ts1> PMID:38750349
- Pcl (Polycomblike): Pcl<3-78-38> PMID:25501037
- sli (slit): sli<k04807b> (ectopic, third instar larval stage) PMID:31606342
- dock (dreadlocks): dock<04723> PMID:8646773
- diva (divagari): diva<2> (precursor) PMID:7857635; diva<1> (precursor) PMID:7857635
- Smox (Smad on X): Smox<MB388> PMID:18171686
- not (non-stop): not<02069> (precursor) PMID:7857635; not<1> (precursor) PMID:7857635
